Gene set: LINC02256
Species: Homo sapiens
Database: Enrichr library lncHUB lncRNA Co-Expression
Set type: genes whose expression correlates most with the named gene across public RNA-seq samples
Resource: https://amp.pharm.mssm.edu/lnchub/

Genes (99):
ADGRE2, AGO4, ARID1B, ARL17A, ARRDC5, ATG16L2, ATP8B4, BAHCC1, BIN2, BTBD18, C11orf21, C16orf54, CARD8, CCDC200, CCDC62, CD33, CNTRL, CSF3R, DENND3, DNAH1, DOCK2, DOCK8, DYTN, EBLN2, FAM117A,
FAM186B, FLT3, GAB3, GAPT, GCSAML, GOLGA8H, GOLGA8J, GOLGA8K, GOLGA8M, GOLGA8N, GOLGA8O, GOLGA8Q, GOLGA8R, GOLGA8S, GOLGA8T, GPR174, HACD4, HSH2D, INPP5D, IRAK3, ITGA4, KMT2D, LINGO3, LRRC37A, LRRC37A2,
MACROH2A1, MPHOSPH9, NCKAP1L, NFE2, NKTR, NPIPB5, NPIPB8, NPIPB9, NUTM2G, OGT, P2RX1, P2RY8, PARVG, PIK3R6, PIKFYVE, PLCB2, PNISR, PRAM1, PRSS57, RAB37, RAB44, RASGRP2, RASGRP4, RGL4, RGS18,
RNF24, S100Z, SEC31B, SLC22A16, SPDYE17, SPDYE21, SPDYE6, SPDYE8, SPDYE9, SPN, SPNS3, TAS2R10, TEC, TEX52, TMEM106A, TSPAN32, TSSK4, TXK, WDFY2, ZMYM6, ZNF169, ZNF660, ZNF70, ZNF852
